Organism: Homo sapiens
Source: Enrichr library Rare Diseases AutoRIF Gene Lists
Set type: genes associated with a disease
Resource: https://amp.pharm.mssm.edu/geneshot/

Genes (25):
- AURKA (aurora kinase A)
- BTBD9 (BTB domain containing 9)
- DRD1 (dopamine receptor D1)
- DRD2 (dopamine receptor D2)
- DRD3 (dopamine receptor D3)
- DRD4 (dopamine receptor D4)
- EIF4G1 (eukaryotic translation initiation factor 4 gamma 1)
- EPCAM (epithelial cell adhesion molecule)
- F3 (coagulation factor III, tissue factor)
- HFE (homeostatic iron regulator)
- HTT (huntingtin)
- KATNAL2 (katanin catalytic subunit A1 like 2)
- LRRK2 (leucine rich repeat kinase 2)
- MAP2K5 (mitogen-activated protein kinase kinase 5)
- MEIS1 (Meis homeobox 1)
- NTS (neurotensin)
- PRKN (parkin RBR E3 ubiquitin protein ligase)
- PRL (prolactin)
- PRRT2 (proline rich transmembrane protein 2)
- PTEN (phosphatase and tensin homolog)
- PTPRD (protein tyrosine phosphatase receptor type D)
- SLC20A2 (solute carrier family 20 member 2)
- SRC (SRC proto-oncogene, non-receptor tyrosine kinase)
- TOX3 (TOX high mobility group box family member 3)
- VPS35 (VPS35 retromer complex component)

Gene set: Restless legs syndrome susceptibility to 4
